vacuole organization (GO:0007033)
Homo sapiens, miEAA, GO Annotations indirect mature

microRNAs (75):
- hsa-miR-4476
- hsa-miR-4775
- hsa-miR-6789-5p
- hsa-miR-6077
- hsa-miR-4278
- hsa-miR-497-5p
- hsa-miR-5681a
- hsa-miR-1260a
- hsa-miR-6499-3p
- hsa-miR-6780a-3p
- hsa-miR-4668-3p
- hsa-miR-6733-3p
- hsa-miR-4758-3p
- hsa-miR-7-5p
- hsa-miR-877-3p
- hsa-miR-363-3p
- hsa-miR-6783-5p
- hsa-miR-4310
- hsa-miR-331-3p
- hsa-miR-335-5p
- hsa-miR-19a-3p
- hsa-miR-2278
- hsa-miR-766-5p
- hsa-miR-6730-5p
- hsa-miR-103a-3p
- hsa-miR-32-5p
- hsa-miR-3167
- hsa-miR-124-3p
- hsa-miR-6876-5p
- hsa-miR-155-5p
- hsa-miR-6881-3p
- hsa-miR-216a-3p
- hsa-miR-107
- hsa-miR-4714-3p
- hsa-miR-2909
- hsa-miR-3681-3p
- hsa-miR-4519
- hsa-miR-15b-5p
- hsa-miR-665
- hsa-miR-6824-5p
- hsa-miR-7157-5p
- hsa-miR-488-3p
- hsa-miR-1224-3p
- hsa-miR-324-3p
- hsa-miR-6838-5p
- hsa-miR-424-5p
- hsa-miR-128-3p
- hsa-miR-548m
- hsa-miR-195-5p
- hsa-miR-125b-5p
- hsa-miR-19b-3p
- hsa-miR-15a-5p
- hsa-miR-92b-3p
- hsa-miR-7111-3p
- hsa-miR-935
- hsa-miR-25-3p
- hsa-miR-8065
- hsa-miR-1290
- hsa-miR-92a-3p
- hsa-miR-526b-5p
- hsa-miR-5699-5p
- hsa-miR-5094
- hsa-miR-532-3p
- hsa-miR-5186
- hsa-miR-4768-3p
- hsa-miR-32-3p
- hsa-miR-455-3p
- hsa-miR-16-5p
- hsa-miR-615-3p
- hsa-miR-1260b
- hsa-miR-367-3p
- hsa-miR-876-5p
- hsa-miR-6509-3p
- hsa-miR-181a-2-3p
- hsa-miR-3189-5p
